Organism: Mus musculus
Source: Gene Ontology annotations
Aspect: cellular component
Evidence codes: IDA direct assay

Genes annotated directly (2):
- Cntnap1 (contactin associated protein-like 1): located in, IDA PMID:27583434
- Nfasc (neurofascin): located in, IDA PMID:27583434

GO term: septate junction
A cell-cell junction that forms a continuous band around each cell in an epithelium; within the septate junction the membranes of adjacent cells maintain a constant distance of approximately 15 nm; found in arthropods.
Identifier: GO:0005918
Parent terms: is a tight junction; part of apical junction complex
